Lafora disease 1
Xenopus laevis, Alliance of Genome Resources disease annotations

A Lafora disease that has material basis in homozygous or compound heterozygous mutation in the EPM2A gene on chromosome 6q24.

Identifier: DOID:0070660
Synonyms: EPM2A; EPM2A-related condition; MELF1; myoclonic epilepsy of Lafora 1; progressive myoclonic epilepsy 2A
Parent terms: is a Lafora disease
Evidence codes: IEA electronic annotation

Associated genes (1):
- epm2a.L (epilepsy, progressive myoclonus type 2A, Lafora disease (laforin) L homeolog): implicated via orthology, IEA based on EPM2A (Hsa)
